microRNA set: cytokine-mediated signaling pathway (GO:0019221)
Species: Mus musculus
Database: miEAA, GO Annotations indirect mature

microRNAs (193):
mmu-miR-466e-5p, mmu-miR-212-5p, mmu-miR-338-5p, mmu-miR-425-5p, mmu-miR-450b-5p, mmu-miR-27b-3p, mmu-miR-26a-5p, mmu-miR-92a-3p, mmu-miR-126a-5p, mmu-miR-690, mmu-miR-221-3p, mmu-let-7g-5p, mmu-miR-466p-5p, mmu-miR-466k, mmu-miR-695, mmu-let-7e-5p, mmu-miR-10a-5p, mmu-miR-466i-5p, mmu-miR-184-3p, mmu-miR-3087-3p, mmu-miR-29a-3p, mmu-miR-7b-5p, mmu-miR-3104-5p, mmu-miR-505-5p, mmu-miR-3064-5p,
mmu-miR-367-3p, mmu-miR-292a-5p, mmu-miR-1192, mmu-miR-466d-5p, mmu-miR-92a-2-5p, mmu-miR-1949, mmu-miR-23a-3p, mmu-miR-450b-3p, mmu-miR-151-5p, mmu-miR-181a-5p, mmu-miR-1195, mmu-miR-376b-3p, mmu-miR-875-5p, mmu-miR-3100-5p, mmu-miR-149-5p, mmu-miR-101b-3p, mmu-miR-3097-3p, mmu-miR-708-5p, mmu-miR-466g, mmu-miR-28a-5p, mmu-miR-155-5p, mmu-miR-665-3p, mmu-miR-511-3p, mmu-let-7d-5p, mmu-miR-1958,
mmu-miR-93-5p, mmu-miR-362-3p, mmu-miR-673-5p, mmu-miR-431-5p, mmu-miR-466a-5p, mmu-miR-378a-3p, mmu-miR-125b-5p, mmu-miR-340-5p, mmu-miR-669a-3p, mmu-miR-3082-5p, mmu-miR-539-3p, mmu-miR-544-5p, mmu-miR-210-3p, mmu-miR-301b-3p, mmu-miR-33-5p, mmu-miR-717, mmu-miR-350-3p, mmu-miR-375-3p, mmu-miR-181b-5p, mmu-miR-145a-5p, mmu-miR-466o-3p, mmu-miR-381-3p, mmu-miR-32-5p, mmu-miR-323-3p, mmu-miR-20a-5p,
mmu-miR-339-5p, mmu-miR-466f-3p, mmu-miR-296-5p, mmu-miR-509-5p, mmu-miR-335-3p, mmu-miR-5101, mmu-miR-706, mmu-miR-153-3p, mmu-miR-351-5p, mmu-miR-98-5p, mmu-miR-669f-3p, mmu-let-7f-5p, mmu-miR-24-3p, mmu-miR-92b-3p, mmu-miR-410-5p, mmu-miR-466l-5p, mmu-miR-297a-5p, mmu-miR-466l-3p, mmu-miR-1843a-5p, mmu-miR-759, mmu-miR-669m-3p, mmu-miR-1955-3p, mmu-miR-1903, mmu-miR-222-3p, mmu-let-7c-5p,
mmu-miR-291b-3p, mmu-miR-3473d, mmu-miR-3110-5p, mmu-miR-1839-5p, mmu-miR-466e-3p, mmu-miR-1198-5p, mmu-miR-466a-3p, mmu-miR-1894-5p, mmu-miR-1967, mmu-miR-128-3p, mmu-miR-223-3p, mmu-miR-697, mmu-miR-758-3p, mmu-miR-495-3p, mmu-miR-363-3p, mmu-miR-692, mmu-miR-129-5p, mmu-miR-703, mmu-miR-467f, mmu-miR-142a-3p, mmu-miR-5099, mmu-miR-669j, mmu-miR-101a-3p, mmu-miR-1961, mmu-miR-713,
mmu-miR-297b-3p, mmu-miR-669a-3-3p, mmu-miR-10b-5p, mmu-miR-489-3p, mmu-miR-3082-3p, mmu-miR-709, mmu-miR-203-3p, mmu-let-7i-5p, mmu-miR-17-5p, mmu-miR-466d-3p, mmu-miR-207, mmu-miR-466m-3p, mmu-miR-129-2-3p, mmu-let-7b-5p, mmu-miR-122-5p, mmu-miR-466i-3p, mmu-miR-301a-3p, mmu-miR-3112-5p, mmu-miR-135a-2-3p, mmu-miR-129-1-3p, mmu-miR-9-5p, mmu-miR-31-5p, mmu-miR-106a-5p, mmu-miR-1199-5p, mmu-miR-30e-5p,
mmu-miR-669e-5p, mmu-miR-674-5p, mmu-miR-155-3p, mmu-miR-1934-5p, mmu-miR-3470a, mmu-miR-1953, mmu-miR-15a-5p, mmu-miR-1187, mmu-miR-448-3p, mmu-miR-467g, mmu-miR-3102-3p, mmu-miR-669o-3p, mmu-miR-329-3p, mmu-miR-124-3p, mmu-miR-20b-5p, mmu-miR-290a-5p, mmu-miR-3089-5p, mmu-miR-106b-5p, mmu-miR-466n-3p, mmu-miR-541-5p, mmu-miR-324-3p, mmu-miR-5125, mmu-miR-144-3p, mmu-miR-669i, mmu-miR-143-3p,
mmu-miR-3085-3p, mmu-miR-5135, mmu-miR-146a-3p, mmu-miR-150-5p, mmu-miR-27a-3p, mmu-miR-202-3p, mmu-miR-1896, mmu-miR-3473b, mmu-miR-135b-5p, mmu-miR-25-3p, mmu-miR-193b-3p, mmu-let-7a-5p, mmu-miR-130a-3p, mmu-miR-205-5p, mmu-miR-146a-5p, mmu-miR-19b-3p, mmu-miR-125a-5p, mmu-miR-511-5p
